aortic valve disease 3
Rattus norvegicus, Alliance of Genome Resources disease annotations

A bicuspid aortic valve disease that is characterized by aortic stenosis and/or bicuspid aortic valve, associated in some patients with aneurysm of the aortic root and/or ascending aorta and that has material basis in heterozygous mutation in the ROBO4 gene on chromosome 11q24.

Identifier: DOID:0080977
Synonyms: AOVD3; ROBO4-related condition
Parent terms: is a autosomal dominant disease; is a bicuspid aortic valve disease; is a congenital heart disease
Evidence codes: IEA electronic annotation

Associated genes (1):
- Robo4 (roundabout guidance receptor 4): implicated via orthology, IEA based on ROBO4 (Hsa)
